# Chronic Cerebral Hypoperfusion

Organism: Homo sapiens
Source: Rat Genome Database disease ontology annotations
Evidence codes: ISO sequence orthology

A major factor contributing to cognitive decline in age-related neurological disorders. Such a decrease in cerebral blood flow has been associated with Alzheimer disease and vascular dementia.

Genes annotated directly (18):
- MAPK14 (mitogen-activated protein kinase 14): ISO PMID:24371084
- MCM2 (minichromosome maintenance complex component 2): ISO PMID:17931356
- GSTP1 (glutathione S-transferase pi 1): treatment, ISO PMID:16645134
- BNIP3L (BCL2 interacting protein 3 like): ISO PMID:24072673
- ACO1 (aconitase 1): ISO PMID:22639386
- APOE (apolipoprotein E): ISO PMID:28620701
- HCN1 (hyperpolarization activated cyclic nucleotide gated potassium channel 1): ISO PMID:24838625
- FTH1 (ferritin heavy chain 1): ISO PMID:22639386
- TFRC (transferrin receptor): ISO PMID:22639386
- SRC (SRC proto-oncogene, non-receptor tyrosine kinase): treatment, ISO PMID:32184165
- APP (amyloid beta precursor protein): ISO PMID:11743996
- HIF1A (hypoxia inducible factor 1 subunit alpha): ISO PMID:24072673
- NOS3 (nitric oxide synthase 3): ISO PMID:15703700
- BACE1 (beta-secretase 1): ISO PMID:28683457
- DAG1 (dystroglycan 1): ISO PMID:21192954
- MAP3K5 (mitogen-activated protein kinase kinase kinase 5): ISO PMID:24371084
- HCN2 (hyperpolarization activated cyclic nucleotide gated potassium and sodium channel 2): ISO PMID:24838625
- NOX1 (NADPH oxidase 1): ameliorates, ISO PMID:24294978

Identifier: DOID:9007970
Synonyms: CCH
Parent terms: is a brain ischemia
